Organism: Homo sapiens
Source: DISEASES (Jensen lab), knowledge channel; confidence from 1 to 5

Genes annotated directly (1):
- SEPTIN9 (septin 9): confidence 5, MedlinePlus

Term: amyotrophic neuralgia
A brachial plexus neuropathy that is characterized by acute, recurrent episodes of brachial plexus neuropathy with muscle weakness and atrophy preceded by severe pain in the affected arm, and that has material basis in heterozygous mutation in the SEPT9 gene on chromosome 17q25.
Identifier: DOID:10383
Synonyms: amyotrophic neuralgias; hereditary neuralgic amyotrophies; hereditary neuralgic amyotrophy; hereditary neuralgic amyotrophy (HNA); neuralgic amyotrophies; neuralgic amyotrophy
Parent terms: is a autosomal dominant disease; is a brachial plexus neuropathy; is a Neuralgia
